# CDCA3

Organism: Homo sapiens
Source: Enrichr library BioPlex 2017
Set type: proteins that physically interact with the named protein or belong to its complex
Resource: http://bioplex.hms.harvard.edu/

Genes (10):
ATP6V1C1 CCR1 CHMP4A CIRSR CTDSP1 CTDSP2 CTDSPL CYP2S1 FZR1 PCDHGC3
